mitochondrial DNA metabolic process (GO:0032042)
Caenorhabditis elegans, WormEnrichr library GO Biological Process AutoRIF

Set type: genes linked to the term through PubMed papers that mention both

Genes (45):
cps-6 eat-2 lig-4 npr-28 glp-4 gst-1 wah-1 gsr-1 smf-3 gcn-2 nhr-25 hif-1 rsks-1 daf-16 atfs-1 gei-8 ptr-24 rab-5 hsp-60 pdr-1 Y9C9A.16 sir-2.1 isp-1 skn-1 aak-2
hsf-1 rab-7 atad-3 bli-3 bec-1 mtl-2 lgg-2 hsp-16.2 tin-9.1 pha-4 gst-10 K07C5.2 xpa-1 hsp-6 duox-2 grl-21 lgg-1 sod-3 mrpl-36 sod-5
